# positive regulation of NK T cell proliferation

Organism: Canis lupus familiaris
Source: Gene Ontology annotations
Aspect: biological process
Evidence codes: IEA electronic annotation

Any process that activates or increases the frequency, rate or extent of natural killer T cell proliferation.

Genes annotated directly (3):
- RASAL3 (RAS protein activator like 3): involved in, IEA
- IL23A (interleukin 23 subunit alpha): involved in, IEA
- IL12B (interleukin 12B): involved in, IEA

Identifier: GO:0051142
Synonyms: positive regulation of natural killer T cell proliferation; positive regulation of natural T cell proliferation; positive regulation of NK T lymphocyte proliferation; positive regulation of NK T-cell proliferation; positive regulation of NK T-lymphocyte proliferation; positive regulation of NKT cell proliferation
Parent terms: is a positive regulation of alpha-beta T cell proliferation; is a positive regulation of NK T cell activation; is a regulation of NK T cell proliferation
Regulates: positively regulates NK T cell proliferation
